# cAMP-dependent protein kinase activity

Organism: Homo sapiens
Source: Gene Ontology annotations
Aspect: molecular function
Evidence codes: IBA biological aspect of ancestor; IDA direct assay; IEA electronic annotation; ISS sequence or structural similarity; NAS non-traceable author statement; TAS traceable author statement

cAMP-dependent catalysis of the reaction: ATP + a protein = ADP + a phosphoprotein.

Genes annotated directly (6):
- PRKAA1 (protein kinase AMP-activated catalytic subunit alpha 1): enables, NAS PMID:8557660
- PRKACA (protein kinase cAMP-activated catalytic subunit alpha): enables, IDA (has input MAP2) PMID:11029056; IDA PMID:12475942; IDA (has input GLI3; part of negative regulation of smoothened signaling pathway) PMID:16705181; IDA (part of cAMP/PKA signal transduction) PMID:21812984; 9 more
- PRKACB (protein kinase cAMP-activated catalytic subunit beta): enables, IDA PMID:12420224; TAS PMID:2342480; IDA (has input RPTOR; part of negative regulation of TORC1 signaling) PMID:31112131; TAS; 2 more
- PRKACG (protein kinase cAMP-activated catalytic subunit gamma): enables, TAS PMID:9598317; TAS; IEA; IBA
- PRKAG1 (protein kinase AMP-activated non-catalytic subunit gamma 1): enables, TAS PMID:9598317
- PRKX (protein kinase cAMP-dependent X-linked catalytic subunit): enables, IDA PMID:10026146; IDA PMID:17980165; IBA

Identifier: GO:0004691
Synonyms: 3',5' cAMP-dependent protein kinase activity; 3',5'-cAMP-dependent protein kinase activity; adenosine 3',5'-cyclophosphate-dependent protein kinase activity; cAMP-dependent protein kinase, intrinsic catalyst activity; cyclic AMP-dependent protein kinase activity
Parent terms: is a cyclic nucleotide-dependent protein kinase activity
